Organism: Homo sapiens
Source: Harmonizome dataset GeneRIF Biological Term Annotations
Set type: biological term
Association: gene-biological term associations from literature-supported statements describing functions of genes
Measurement: association by literature curation

Genes (13):
- BDNF (brain derived neurotrophic factor)
- EIF4A3 (eukaryotic translation initiation factor 4A3)
- PIM1 (Pim-1 proto-oncogene, serine/threonine kinase)
- TP53 (tumor protein p53)
- CWC22 (CWC22 spliceosome associated protein)
- NGF (nerve growth factor)
- NTRK1 (neurotrophic receptor tyrosine kinase 1)
- POMC (proopiomelanocortin)
- AKT1 (AKT serine/threonine kinase 1)
- GCG (glucagon)
- BSG (basigin (Ok blood group))
- PHF6 (PHD finger protein 6)
- MFGE8 (milk fat globule EGF and factor V/VIII domain containing)

Gene list: facet
